Organism: Homo sapiens
Source: Harmonizome dataset Phosphosite Textmining Biological Term Annotations
Set type: biological term
Association: protein-biological term associations by occurrence of biological term in abstracts of publications describing phosphosite on protein
Measurement: association by text-mining

Genes (73):
- AHR (aryl hydrocarbon receptor)
- AKT1 (AKT serine/threonine kinase 1)
- ATM (ATM serine/threonine kinase)
- ATP1A1 (ATPase Na+/K+ transporting subunit alpha 1)
- ATP4A (ATPase H+/K+ transporting subunit alpha)
- ATR (ATR checkpoint kinase)
- BACH1 (BTB domain and CNC homolog 1)
- CAV1 (caveolin 1)
- CDC25C (cell division cycle 25C)
- CDH13 (cadherin 13)
- CDK1 (cyclin dependent kinase 1)
- CHEK1 (checkpoint kinase 1)
- CHEK2 (checkpoint kinase 2)
- CHRNA7 (cholinergic receptor nicotinic alpha 7 subunit)
- CREB1 (cAMP responsive element binding protein 1)
- CRYAB (crystallin alpha B)
- CTTN (cortactin)
- DVL2 (dishevelled segment polarity protein 2)
- EGFR (epidermal growth factor receptor)
- ESR1 (estrogen receptor 1)
- ESR2 (estrogen receptor 2)
- FOXO1 (forkhead box O1)
- GABRB3 (gamma-aminobutyric acid type A receptor subunit beta3)
- GABRG2 (gamma-aminobutyric acid type A receptor subunit gamma2)
- GNA11 (G protein subunit alpha 11)
- GNAQ (G protein subunit alpha q)
- GSK3A (glycogen synthase kinase 3 alpha)
- GSK3B (glycogen synthase kinase 3 beta)
- GTF2I (general transcription factor IIi)
- HSPB1 (heat shock protein family B (small) member 1)
- IKBKB (inhibitor of nuclear factor kappa B kinase subunit beta)
- ITGA3 (integrin subunit alpha 3)
- KCNA2 (potassium voltage-gated channel subfamily A member 2)
- KCND3 (potassium voltage-gated channel subfamily D member 3)
- KCNH2 (potassium voltage-gated channel subfamily H member 2)
- KCNJ2 (potassium inwardly rectifying channel subfamily J member 2)
- KCNJ3 (potassium inwardly rectifying channel subfamily J member 3)
- KCNJ4 (potassium inwardly rectifying channel subfamily J member 4)
- KCNJ5 (potassium inwardly rectifying channel subfamily J member 5)
- KCNK3 (potassium two pore domain channel subfamily K member 3)
- KCNN1 (potassium calcium-activated channel subfamily N member 1)
- MAPK1 (mitogen-activated protein kinase 1)
- MAPK3 (mitogen-activated protein kinase 3)
- MTOR (mechanistic target of rapamycin kinase)
- NCF1 (neutrophil cytosolic factor 1)
- NFKBIA (NFKB inhibitor alpha)
- NOS3 (nitric oxide synthase 3)
- NTSR2 (neurotensin receptor 2)
- OPRD1 (opioid receptor delta 1)
- OPRK1 (opioid receptor kappa 1)
- OPRM1 (opioid receptor mu 1)
- PRKAA1 (protein kinase AMP-activated catalytic subunit alpha 1)
- PRKCA (protein kinase C alpha)
- PRKCB (protein kinase C beta)
- PRKCD (protein kinase C delta)
- PRKCZ (protein kinase C zeta)
- PRKD1 (protein kinase D1)
- PTK2 (protein tyrosine kinase 2)
- RAB24 (RAB24, member RAS oncogene family)
- RAF1 (Raf-1 proto-oncogene, serine/threonine kinase)
- RPS6KB1 (ribosomal protein S6 kinase B1)
- RPS6KB2 (ribosomal protein S6 kinase B2)
- SLC12A5 (solute carrier family 12 member 5)
- SLC6A1 (solute carrier family 6 member 1)
- SRC (SRC proto-oncogene, non-receptor tyrosine kinase)
- STAT3 (signal transducer and activator of transcription 3)
- STAT5A (signal transducer and activator of transcription 5A)
- STAT5B (signal transducer and activator of transcription 5B)
- TH (tyrosine hydroxylase)
- TP53 (tumor protein p53)
- TRPC3 (transient receptor potential cation channel subfamily C member 3)
- UGT2B7 (UDP glucuronosyltransferase family 2 member B7)
- VIM (vimentin)

Gene list: genistein
7-Hydroxyisoflavone with additional hydroxy groups at positions 5 and 4'. It is a phytoestrogenic isoflavone with antioxidant properties. (Chemical Entities of Biological Interest Ontology, CHEBI_28088)
